positive regulation of insulin secretion
Gallus gallus, Gene Ontology annotations

Any process that activates or increases the frequency, rate or extent of the regulated release of insulin.

Identifier: GO:0032024
Synonyms: up regulation of insulin secretion; up-regulation of insulin secretion; upregulation of insulin secretion
Parent terms: is a positive regulation of protein secretion; is a regulation of insulin secretion; is a positive regulation of peptide hormone secretion
Regulates: positively regulates insulin secretion
Child terms with annotated genes: positive regulation of insulin secretion involved in cellular response to glucose stimulus (12)
Aspect: biological process
Evidence codes: IBA biological aspect of ancestor; IEA electronic annotation; ISM sequence model

Genes annotated directly (2):
- RBP4 (retinol binding protein 4): involved in, ISM PMID:11738088
- AACS (acetoacetyl-CoA synthetase): involved in, IBA

Genes annotated directly: involved in, IEA (13):
- A0A8V0XY91
- A0A8V0YJ50
- ADCY8 (adenylate cyclase 8)
- CAPN10 (calpain 10)
- DOC2B (double C2 domain beta)
- GCK (glucokinase)
- GPER1 (G protein-coupled estrogen receptor 1)
- ISL1 (ISL LIM homeobox 1)
- LRRC8A (leucine rich repeat containing 8 VRAC subunit A)
- MCU (mitochondrial calcium uniporter)
- NEUROD1 (neuronal differentiation 1)
- TCF7L2 (transcription factor 7-like 2 (T-cell specific, HMG-box))
- TM7SF3 (transmembrane 7 superfamily member 3)

Further genes annotated to more specific terms (12):
SLC2A2, RAC1, CACNG4, GCG, GPRC6A, C2CD2L, ABCC8, RFX6, EFNA5, CACNA2D1, MLXIPL, TRPM5
